macrolide binding
Homo sapiens, miEAA, miRPathDB GO Molecular function mature

microRNAs (2):
hsa-miR-328-3p hsa-miR-93-3p
